# presynaptic cytosol

Organism: Homo sapiens
Source: SynGO expert annotations, shown on human orthologs

Genes annotated directly (54):
- UBE2I (ubiquitin conjugating enzyme E2 I): (Cultured neurons, Antibody, Super resolution) PMID 31749687
- ANKS1B (ankyrin repeat and sterile alpha motif domain containing 1B): (Intact tissue, Antibody, Electron Microscopy, Confocal) PMID 20575057
- FUS (FUS DNA/RNA binding protein): (Cultured neurons, Antibody, Super resolution) PMID 26834559; (Intact tissue, Antibody, Confocal, Super resolution) PMID 34021139
- HNRNPAB (heterogeneous nuclear ribonucleoprotein A/B): (Intact tissue, Antibody, Electron Microscopy) PMID 21471000
- STXBP1 (syntaxin binding protein 1): (Cultured neurons, Genetic transformation, Confocal, Microscopy) PMID 24590174
- SENP1 (SUMO specific peptidase 1): (Cultured neurons, Antibody, Super resolution) PMID 33113832
- ERC1 (ELKS/RAB6-interacting/CAST family member 1): (Cultured neurons, Antibody, Super resolution) PMID 32521280
- CALM2 (calmodulin 2): (Intact tissue, Antibody, Genetic transformation, Confocal) PMID 31628181
- CALM3 (calmodulin 3): (Cultured neurons, Antibody, Electron Microscopy) PMID 22848456
- BAIAP2 (BAR/IMD domain containing adaptor protein 2): (Intact tissue, Antibody, Electron Microscopy) PMID 15673667
- NCS1 (neuronal calcium sensor 1): (Intact tissue, Antibody, Microscopy) PMID 11910115
- CALB1 (calbindin 1): (Intact tissue, Antibody, Electron Microscopy) PMID 12528187
- PRKCA (protein kinase C alpha): (Intact tissue, Antibody, Confocal) PMID 21658591
- MARCKSL1 (MARCKS like 1): (Intact tissue, Non-neuronal tissue, Antibody, Western blot, Biochemical fractionation) PMID 8557647
- PPFIA2 (PPFI scaffold protein A2): (Cultured neurons, Antibody, Super resolution) PMID 29439199
- TRIM9 (tripartite motif containing 9): (Intact tissue, Antibody, Western blot, Biochemical fractionation) PMID 11524423
- CTBP2 (C-terminal binding protein 2): (Intact tissue, Antibody, Electron Microscopy, Confocal) PMID 22745816
- PRKCB (protein kinase C beta): (Intact tissue, Antibody, Confocal) PMID 21658591
- SENP6 (SUMO specific peptidase 6): (Cultured neurons, Antibody, Super resolution) PMID 33113832
- STXBP5 (syntaxin binding protein 5): (Intact tissue, Antibody, Electron Microscopy, Western blot, Biochemical fractionation) PMID 9620695
- LRRK2 (leucine rich repeat kinase 2): (Cultured neurons, Antibody, Confocal) PMID 17341485; (Intact tissue, Cultured neurons, Antibody, Confocal, Western blot, Biochemical fractionation) PMID 18445495
- SUMO2 (small ubiquitin like modifier 2): (Cultured neurons, Antibody, Super resolution) PMID 31749687
- RABEP1 (rabaptin, RAB GTPase binding effector protein 1): (Intact tissue, Cultured neurons, Antibody, Electron Microscopy, Western blot, Biochemical fractionation) PMID 9742146
- GDI1 (GDP dissociation inhibitor 1): (Intact tissue, Antibody, Biochemical fractionation) PMID 20926670
- HTT (huntingtin): (Intact tissue, Antibody, Electron Microscopy, Western blot, Biochemical fractionation) PMID 7748555
- C9orf72 (C9orf72-SMCR8 complex subunit): (Cultured neurons, Antibody, Western blot, Biochemical fractionation, Confocal) PMID 30075745
- OGT (O-linked N-acetylglucosamine (GlcNAc) transferase): (Intact tissue, Antibody, Electron Microscopy) PMID 12618343
- PPP3CC (protein phosphatase 3 catalytic subunit gamma): (Intact tissue, Cultured neurons, Antibody, Electron Microscopy, Wide-field fluorescence) PMID 26627835
- ARL6IP5 (ARF like GTPase 6 interacting protein 5): (Cultured neurons, Antibody, Confocal) PMID 17897781
- USP14 (ubiquitin specific peptidase 14): (Intact tissue, Cultured neurons, Genetic transformation, Western blot, Biochemical fractionation, Whole-cell patch clamp) PMID 12368914
- SENP5 (SUMO specific peptidase 5): (Intact tissue, Antibody, Electron Microscopy) PMID 29277914
- TNK2 (tyrosine kinase non receptor 2): (Intact tissue, Antibody, Electron Microscopy) PMID 16052498
- RAPH1 (Ras association (RalGDS/AF-6) and pleckstrin homology domains 1): (Intact tissue, Over-expression, Confocal) PMID 23028145
- CSNK2B (casein kinase 2 beta): (Intact tissue, Over-expression, Confocal) PMID 24395637
- PIAS1 (protein inhibitor of activated STAT 1): (Cultured neurons, Antibody, Super resolution) PMID 34459572
- GDA (guanine deaminase): (Intact tissue, Cell-free system, Antibody, Over-expression, IP + WB/MSMS, Y2H, Electron Microscopy) PMID 10595517
- SUMO3 (small ubiquitin like modifier 3): (Cultured neurons, Antibody, Super resolution) PMID 31749687
- FMR1 (fragile X messenger ribonucleoprotein 1): (Intact tissue, Antibody, Electron Microscopy) PMID 19193898
- CAMK2A (calcium/calmodulin dependent protein kinase II alpha): (Cultured neurons, Antibody, Electron Microscopy) PMID 17957478
- PNKD (PNKD metallo-beta-lactamase domain containing): (Intact tissue, Antibody, Electron Microscopy) PMID 25730884
- SH3GL2 (SH3 domain containing GRB2 like 2, endophilin A1): (Intact tissue, Antibody, Confocal) PMID 23785143
- PRKCG (protein kinase C gamma): (Intact tissue, Antibody, Confocal) PMID 24794094
- SNCB (synuclein beta): (Intact tissue, Cultured neurons, Antibody, Electron Microscopy) PMID 7877458
- PIAS3 (protein inhibitor of activated STAT 3): (Cultured neurons, Antibody, Super resolution) PMID 34459572
- CALM1 (calmodulin 1): (Cultured neurons, Antibody, Electron Microscopy) PMID 22848456
- PPT1 (palmitoyl-protein thioesterase 1): (Intact tissue, Cultured neurons, Antibody, Confocal, Biochemical fractionation, Western blot) PMID 35358180
- SENP7 (SUMO specific peptidase 7): (Cultured neurons, Antibody, Super resolution) PMID 33113832
- MARCKS (myristoylated alanine rich protein kinase C substrate): (Intact tissue, Antagonist / agonist, Electron Microscopy) PMID 2332803
- FBXO45 (F-box protein 45): (Intact tissue, Cultured neurons, Antibody, Electron Microscopy, Confocal) PMID 19996097
- PRKCE (protein kinase C epsilon): (Intact tissue, Antibody, Electron Microscopy) PMID 8481800
- HAP1 (huntingtin associated protein 1): (Intact tissue, Antibody, Electron Microscopy) PMID 9742138
- NSF (N-ethylmaleimide sensitive factor, vesicle fusing ATPase): (Intact tissue, Cultured neurons, Genetic transformation, Antibody, Microscopy, Western blot, Biochemical fractionation, IP + WB/MSMS, Y2H) PMID 25953899
- SUMO1 (small ubiquitin like modifier 1): (Cultured neurons, Antibody, Super resolution) PMID 31749687
- SYT1 (synaptotagmin 1): (Intact tissue, Cultured neurons, Antibody, Electron Microscopy, Microscopy) PMID 28686803

Identifier: GO:0099523
Parent terms: under presynapse
